Organism: Mus musculus
Source: miEAA, NPInter mature

microRNAs (12):
- mmu-miR-6342
- mmu-miR-377-3p
- mmu-miR-15a-5p
- mmu-miR-16-5p
- mmu-miR-15b-5p
- mmu-miR-6353
- mmu-miR-503-5p
- mmu-miR-1907
- mmu-miR-322-5p
- mmu-miR-6419
- mmu-miR-195a-5p
- mmu-miR-497a-5p

microRNA set: NONMMUG036886
